Organism: Homo sapiens
Source: DGIdb

Targets (5):
- CHRM1 (cholinergic receptor muscarinic 1): agonist; GuideToPharmacology, TTD
- CHRM2 (cholinergic receptor muscarinic 2): agonist; GuideToPharmacology, TTD
- CHRM3 (cholinergic receptor muscarinic 3): agonist; GuideToPharmacology, TTD
- CHRM4 (cholinergic receptor muscarinic 4): agonist; GuideToPharmacology, TTD
- CHRM5 (cholinergic receptor muscarinic 5): agonist; GuideToPharmacology, TTD

Compound: ACECLIDINE
